Organism: Homo sapiens
Source: Enrichr library GWAS Catalog 2025
Set type: genes mapped to variants associated with a trait
Resource: https://www.ebi.ac.uk/gwas

Genes (10):
- BORCS5 (BLOC-1 related complex subunit 5)
- BCL2L14 (BCL2 like 14)
- MEIS2 (Meis homeobox 2)
- NIPAL2 (NIPA like domain containing 2)
- ANK3 (ankyrin 3)
- ERICH5 (glutamate rich 5)
- CDK1 (cyclin dependent kinase 1)
- TLR4 (toll like receptor 4)
- TYK2 (tyrosine kinase 2)
- SPC24 (SPC24 component of NDC80 kinetochore complex)

Gene list: VOXEL-WISE STRUCTURAL BRAIN IMAGING MEASUREMENTS IN ALZHEIMERS DISEASE
